Disease: mucopolysaccharidosis type IIIC
Species: Mus musculus
Database: Rat Genome Database disease ontology annotations
Description: A mucopolysaccharidosis III that has material basis in homozygous or compound heterozygous mutation in the HGSNAT gene on chromosome 8p11.2-p11.1.
Identifier: DOID:0111393
Synonyms: Acetyl-CoA alpha-glucosaminide acetyltransferase deficiency; heparan-alpha-glucosaminide N-acetyltransferase deficiency; HGSNAT deficiency; MPS 3 C; MPS3C; MPS III C
Parent terms: is a autosomal recessive disease; is a mucopolysaccharidosis III
Evidence codes: IAGP association of genotype and phenotype; ISO sequence orthology

Genes annotated directly (1):
- Hgsnat (heparan-alpha-glucosaminide N-acetyltransferase): IAGP from MouseDO; ISO from OMIM; ISO from ClinVar PMID:16199547
